Organism: Saccharomyces cerevisiae S288C
Source: Alliance of Genome Resources disease annotations
Evidence codes: IEA electronic annotation

Associated genes (1):
- RAD26 (DNA-dependent ATPase RAD26): implicated via orthology, IEA based on ERCC6 (Hsa)

Disease: cerebrooculofacioskeletal syndrome 1
A cerebrooculofacioskeletal syndrome that has material basis in homozygous or compound heterozygous mutation in the ERCC6 gene on chromosome 10q11.
Identifier: DOID:0080911
Synonyms: COFS1; Pena-Shokeir syndrome, type II
Parent terms: is a cerebrooculofacioskeletal syndrome
